labrum
Drosophila melanogaster, FlyBase phenotype annotations (phenotypic class, or the anatomical structure affected)

A small, sclerotized, apically pointed flap, distal to the clypeus. It lies in a groove along the median region of the haustellum. The oral opening is behind and at the base of this flap.

Identifier: FBbt:00004522
Parent terms: is a integumentary specialization; is a anterior ectoderm derivative; is a ventral ectoderm derivative; part of adult maxillary segment; part of haustellum

Genes whose perturbation gives this phenotype (9):
- trk (trunk): trk<1> PMID:3081391; trk<R153> PMID:2516795; trk<3> PMID:2516795
- hbn (homeobrain): hbn<15227> (absent, embryonic stage) PMID:33993980
- fs(1)M3 (female sterile (1) M3): fs(1)M3<1901> PMID:2516795
- tor (torso): tor<2> PMID:2516795; tor<1> PMID:2516795; tor<1> PMID:3081391; 1 more
- Btk (Bruton tyrosine kinase): Btk<k00206> PMID:9660965; Btk<k05610> PMID:9660965
- fs(1)N (female sterile (1) Nasrat): fs(1)N<12> PMID:2516795
- exu (exuperantia): exu<1> PMID:3081391
- tsl (torso-like): tsl<1> PMID:2516795; tsl<unspecified> (embryonic stage); tsl<3> (embryonic stage) PMID:2385293
- cnc (cap-n-collar): cnc<03921> PMID:11518508; cnc<05561> (larval stage) PMID:7867505; cnc<VL70> (larval stage) PMID:7867505; 2 more
